Organism: Homo sapiens
Source: Enrichr library Reactome 2022
Set type: genes taking part in a curated pathway
Resource: https://reactome.org/download-data

Genes (20):
- FGF1 (fibroblast growth factor 1)
- FGF10 (fibroblast growth factor 10)
- FGF13 (fibroblast growth factor 13)
- FGF16 (fibroblast growth factor 16)
- FGF17 (fibroblast growth factor 17)
- FGF18 (fibroblast growth factor 18)
- FGF20 (fibroblast growth factor 20)
- FGF22 (fibroblast growth factor 22)
- FGF23 (fibroblast growth factor 23)
- FGF3 (fibroblast growth factor 3)
- FGF4 (fibroblast growth factor 4)
- FGF5 (fibroblast growth factor 5)
- FGF6 (fibroblast growth factor 6)
- FGF7 (fibroblast growth factor 7)
- FGF8 (fibroblast growth factor 8)
- FGF9 (fibroblast growth factor 9)
- FGFBP1 (fibroblast growth factor binding protein 1)
- FGFBP2 (fibroblast growth factor binding protein 2)
- FGFBP3 (fibroblast growth factor binding protein 3)
- FGFR2 (fibroblast growth factor receptor 2)

Gene set: FGFR2 Ligand Binding And Activation R-HSA-190241
